Organism: Saccharomyces cerevisiae S288C
Source: Alliance of Genome Resources disease annotations
Evidence codes: IEA electronic annotation

Associated genes (1):
- MHT1 (S-adenosylmethionine-homocysteine S-methyltransferase MHT1): implicated via orthology, IEA based on MTR (Hsa)

Disease: methylmalonic aciduria and homocystinuria type cblG
A methylmalonic acidemia that is characterized by megaloblastic anemia, lethargy, failure to thrive, developmental delay, intellectual deficit and seizures, has material basis in homozygous or compound heterozygous mutation in the MTR gene on chromosome 1q43 that causes an inborn error of vitamin B12 metabolism.
Identifier: DOID:0050733
Parent terms: is a Methylmalonic Aciduria and Homocystinuria; is a amino acid metabolic disorder
